Organism: Bos taurus
Source: Gene Ontology annotations
Aspect: molecular function
Evidence codes: IBA biological aspect of ancestor; IEA electronic annotation

Genes annotated directly (2):
- MDH1: enables, IEA
- L2HGDH: enables, IEA; IBA

GO term: (S)-2-hydroxyglutarate dehydrogenase activity
Catalysis of the reaction: (S)-2-hydroxyglutarate + acceptor = 2-oxoglutarate + reduced acceptor.
Identifier: GO:0047545
Parent terms: is a oxidoreductase activity, acting on CH-OH group of donors
